GO term: box H/ACA snoRNP complex
Species: Schizosaccharomyces pombe
Database: Gene Ontology annotations
Description: A box H/ACA small nucleolar ribonucleoprotein complex located in the nucleolus that catalyzes pseudouridylation of ribosomal RNA residues. The complex is composed of four different core proteins that assemble onto a H/ACA guide RNA scaffold that identifies specific uridines in rRNA for modification during ribosome synthesis.
Identifier: GO:0031429
Synonyms: box H/ACA small nucleolar ribonucleoprotein complex; box H/ACA snoRNP pseudouridylase complex
Parent terms: is a box H/ACA RNP complex; is a nuclear protein-containing complex; is a catalytic complex; part of nucleolus
Aspect: cellular component
Evidence codes: IBA biological aspect of ancestor; IEA electronic annotation; IGI genetic interaction; NAS non-traceable author statement

Genes annotated directly (4):
- cbf5 (pseudouridylate synthase Cbf5): part of, NAS PMID:10502409; IBA
- gar1 (H/ACA snoRNP pseudouridylase subunit Gar1): part of, NAS PMID:10502409; IBA
- nhp2 (box H/ACA snoRNP complex subunit Nhp2): part of, IGI with SGD:S000002367 PMID:10502409; NAS PMID:10502409; IBA; IEA
- nop10 (snoRNP complex protein): part of, NAS PMID:10502409; IBA
